Organism: Homo sapiens
Source: KEA3, PhosphoNetworks.rawKSI library
Content: substrates found on protein microarrays (PhosphoNetworks)

Substrates (103):
ABI2 ACAP2 AFF4 ARID3A ASAP3 ASPSCR1 ATF1 BAD BAX BTBD1 CAMKK1 CBL CC2D1A CRIP2 CSDC2 CSDE1 CSRP3 CTTN DAZAP1 DDX4 DDX43 DNAJB2 EIF2AK2 EIF2B1 EIF4H
ERCC6L EXOSC5 FAM110D FBP1 FIP1L1 GPBP1L1 HCLS1 HLCS HSPA2 ID2 KCNIP1 KCNIP2 KHDRBS2 KHDRBS3 KHNYN LINC00471 MAGEA12 MATR3 MDM2 MIF4GD MITF MLF2 MLX MTA1 MYL12B
NFATC4 NOL7 NRIP3 NUDT21 NXF3 ORC1 ORC3 OTUD7B PAGE4 PDLIM4 PDLIM5 PHB2 PIR PITX1 PPIE PPP1R13L PPP1R8 PRKAA1 PSMA6 RAB18 RABL3 RBM17 RCHY1 RGS14 RNASEH2C
RPA1 RUFY3 SCAND2P SIRT3 SMAP2 SNF8 SNUPN SOCS4 SOX10 SPEG SSBP3 SSBP4 SSX2 TBC1D22A TERF2IP TRAT1 TREX1 TRIM24 TULP4 XPA XRCC4 ZCCHC8 ZDHHC5 ZHX1 ZNF84
ZSCAN18 ZSCAN32 ZYX

Kinase: EEF2K (eukaryotic elongation factor 2 kinase)
